Disease: familial multiple nevi flammei
Species: Rattus norvegicus
Database: Rat Genome Database disease ontology annotations
Description: A capillary disease characterized by dark red to purple, nonelevated, sharply circumscribed patches which blanch on pressure with a glass, do not spontaneously regress, and have normal rates endothelial cell turnover.
Identifier: DOID:0111529
Synonyms: capillary malformations; CMAL; CMC; Congenital Capillary Malformations; congenital capillary malformations, 1; familial multiple port-wine stains
Parent terms: is a capillary disease; is a Port-Wine Stain; is a Vascular Malformations
Evidence codes: ISO sequence orthology

Genes annotated directly (4):
- Gnaq (G protein subunit alpha q): ISO from OMIM; ISO from ClinVar PMID:23656586
- Pik3ca (phosphatidylinositol-4,5-bisphosphate 3-kinase, catalytic subunit alpha): ISO from ClinVar PMID:15016963
- Cbfb (core-binding factor subunit beta): ISO from OMIM; ISO from ClinVar PMID:25741868
- Gna11 (G protein subunit alpha 11): ISO from ClinVar PMID:25741868
